GO Molecular Function Annotations 2023
Organism: Homo sapiens
Source: Harmonizome
curated annotations of genes with molecular functions

alpha-amino-acid esterase activity: BPHL
insulin receptor activity: IGF1R, INSR, INSRR
  Combining with insulin and transmitting the signal across the plasma membrane to initiate a change in cell activity. (Gene Ontology, GO_0005009)
aspartic endopeptidase activity, intramembrane cleaving: HM13, PSEN1, SPPL2A, SPPL2B, SPPL2C, SPPL3
  Catalysis of the hydrolysis of nonterminal peptide bonds in a polypeptide chain, occurring within a membrane. (Gene Ontology, GO_0042500)
glycine N-methyltransferase activity: GNMT
  Catalysis of the reaction: S-adenosyl-L-methionine + glycine = S-adenosyl-L-homocysteine + sarcosine. (Gene Ontology, GO_0017174)
D3 vitamins binding: CYP27B1, CYP2R1, GBA1LP
  Interacting selectively and non-covalently with D3 vitamins. (Gene Ontology, GO_1902271)
calmodulin-lysine N-methyltransferase activity: CAMKMT
  Catalysis of the reaction: S-adenosyl-L-methionine + calmodulin L-lysine = S-adenosyl-L-homocysteine + calmodulin N6-methyl-L-lysine. (Gene Ontology, GO_0018025)
protein farnesyltransferase activity: FNTA, FNTB
  Catalysis of the reaction: farnesyl diphosphate + protein-cysteine = S-farnesyl protein + diphosphate. (Gene Ontology, GO_0004660)
synaptic receptor adaptor activity: SHANK1, SHANK2, SHANK3
  Functions as a physical support bridging the N-methyl-D-aspartate receptor-PSD-95-GKAP complex and the mGluR-Homer complex, which are involved in receptor signaling in synapses. (Gene Ontology, GO_0030160)
malic enzyme activity: MDH1, ME1, ME2, ME3
  Catalysis of the oxidative decarboxylation of malate with the concomitant production of pyruvate. (Gene Ontology, GO_0004470)
endothelin receptor activity: FBXW7-AS1, EDNRA, EDNRB
  Combining with endothelin and transmitting the signal across the membrane by activating an associated G-protein; promotes the exchange of GDP for GTP on the alpha subunit of a heterotrimeric G-protein complex. (Gene Ontology, GO_0004962)
progesterone 21-hydroxylase activity: CYP21A2
mannan binding: FCN2, REG4
  Interacting selectively and non-covalently with mannan. (Gene Ontology, GO_2001065)
adrenergic receptor activity: ADRB1, ADRB3
  Combining with epinephrine or norepinephrine and transmitting the signal across the membrane by activating the alpha-subunit of an associated heterotrimeric G-protein complex. (Gene Ontology, GO_0004935)
interleukin-8 receptor activity: CXCR1, CXCR2
  Combining with interleukin-8 and transmitting the signal from one side of the membrane to the other to initiate a change in cell activity. (Gene Ontology, GO_0004918)
glycerone kinase activity: TKFC
  Catalysis of the reaction: ATP + glycerone = ADP + glycerone phosphate + 2 H(+). (Gene Ontology, GO_0004371)
hydroxymethylbilane synthase activity: HMBS
  Catalysis of the reaction: H(2)O + 4 porphobilinogen = hydroxymethylbilane + 4 NH(4)(+). (Gene Ontology, GO_0004418)
phosphoglycerate mutase activity: PGAM1, PGAM2, PGAM4
  Catalysis of the reaction: 2-phospho-D-glycerate = 3-phospho-D-glycerate. (Gene Ontology, GO_0004619)
steryl-beta-glucosidase activity: GBA1, GBA2
orotate phosphoribosyltransferase activity: UMPS
  Catalysis of the reaction: orotidine 5'-phosphate + diphosphate = orotate + 5-phospho-alpha-D-ribose 1-diphosphate. (Gene Ontology, GO_0004588)
adenosine kinase activity: ADK
  Catalysis of the reaction: ATP + adenosine = ADP + AMP. (Gene Ontology, GO_0004001)
lactoylglutathione lyase activity: GLO1
  Catalysis of the reaction: (R)-S-lactoylglutathione = glutathione + methylglyoxal. (Gene Ontology, GO_0004462)
glycolipid mannosyltransferase activity: ALG11, PIGB, PIGV
  Catalysis of the transfer of an alpha-D-mannosyl residue from GDP-mannose into lipid-linked oligosaccharide, forming an alpha-D-mannosyl-D-mannose linkage. (Gene Ontology, GO_0004376)
adrenomedullin receptor binding: ADM
  Interacting selectively and non-covalently with an adrenomedullin receptor. (Gene Ontology, GO_0031700)
thromboxane-A synthase activity: CYP2S1, TBXAS1
  Catalysis of the reaction: prostaglandin H(2) = thromboxane A(2). (Gene Ontology, GO_0004796)
NAD+-protein-glutamate ADP-ribosyltransferase activity: PARP1, PARP16, PARP2, PARP3
interleukin-2 receptor activity: IL2RA, IL2RB, IL2RG
  Combining with interleukin-2 and transmitting the signal from one side of the membrane to the other to initiate a change in cell activity. (Gene Ontology, GO_0004911)
methylglyoxal synthase activity: TPI1
alpha-N-acetylgalactosaminidase activity: NAGA
  Catalysis of the hydrolysis of terminal non-reducing N-acetyl-D-galactosamine residues in N-acetyl-alpha-D-galactosaminides. (Gene Ontology, GO_0008456)
cyclic pyranopterin monophosphate synthase activity: MOCS1
  Catalysis of the reaction GTP = cyclic pyranopterin phosphate + diphosphate. (Gene Ontology, GO_0061597)
GDP-mannose hydrolase activity: NUDT22
